Organism: Homo sapiens
Source: Rat Genome Database disease ontology annotations
Evidence codes: IAGP association of genotype and phenotype

Genes annotated directly (1):
- DMXL2 (Dmx like 2): IAGP from ClinVar; IAGP from OMIM; IAGP from ClinVar PMID:25741868; 1 more

Disease: autosomal dominant nonsyndromic deafness 71
An autosomal dominant nonsyndromic deafness that has material basis in heterozygous mutation in the DMXL2 gene on chromosome 15q21.
Identifier: DOID:0080267
Synonyms: autosomal dominant deafness 71; DFNA71; HEARING LOSS, AUTOSOMAL DOMINANT 71
Parent terms: is a autosomal dominant nonsyndromic deafness
